# MP_ABNORMAL_PANCREATIC_DELTA_CELL_MORPHOLOGY

Organism: Mus musculus
Source: MSigDB 2026.2.Mm, Mammalian Phenotype Ontology

any structural anomaly of the cells found in the pancreas that secrete somatostatin

Members (16):
Aldh1b1, Arx, Cckbr, Glis3, Insm1, Mnx1, Neurod1, Neurog3, Onecut1, Pax4, Pcsk2, Pdx1, Sec61a1, Sox9, Tle3, Zfp800

Exact source: MP:0005218
